Organism: Sus scrofa
Source: miEAA, miRBase Seed family mature

microRNAs (1):
ssc-miR-499-3p

microRNA set: ACAUCAC
